GO term: plasma membrane tubulation
Species: Macaca mulatta
Database: Gene Ontology annotations
Description: A membrane tubulation process occurring in a plasma membrane.
Identifier: GO:0097320
Parent terms: is a plasma membrane organization
Aspect: biological process
Evidence codes: IBA biological aspect of ancestor; IEA electronic annotation

Genes annotated directly (1):
- PACSIN1 (protein kinase C and casein kinase substrate in neurons 1): involved in, IEA; IBA

Genes annotated directly: involved in, IBA; IEA (5):
FNBP1L SNX33 BIN2 SNX9 PACSIN3

Genes annotated directly: involved in, IEA (6):
MICALL1 PACSIN2 EHD2 WHAMM CAVIN2 ARFGAP3

Genes annotated directly: involved in, IBA (4):
BIN3 FNBP1 SNX18 TRIP10
